Organism: Homo sapiens
Source: Enrichr library DisGeNET
Set type: genes associated with a disease
Resource: https://www.disgenet.org

Genes (14):
CHD7 EFTUD2 FGF8 FRAS1 FREM1 FREM2 GRIP1 OTX2 RAB18 SALL1 TBC1D20 TCOF1 TSC1 ZIC3

Gene list: Goldenhar Syndrome
